Organism: Homo sapiens
Source: GenCC gene-disease validity submissions

Genes (1):
- FGFR1 (fibroblast growth factor receptor 1): definitive (autosomal dominant, G2P) PMID:26942290; strong (autosomal dominant, PanelApp Australia) PMID:26942290

Disease: encephalocraniocutaneous lipomatosis
Identifier: MONDO:0013074
